Organism: Candida parapsilosis CDC317
Source: Gene Ontology annotations
Aspect: molecular function
Evidence codes: IEA electronic annotation

Genes annotated directly (1):
- CPAR2_802060 (uncharacterized protein): enables, IEA

GO term: DNA-3'-diphospho-5'-guanosine diphosphatase activity
Catalysis of the reaction: a 3'-end 2'-deoxyribonucleotide-3'-diphospho-5'-guanosine-DNA + H2O = a 3'-end 2'-deoxyribonucleotide 3'-phosphate-DNA + GMP + 2 H+.
Identifier: GO:0120108
Synonyms: DNA-3'pp5'G guanylate hydrolase
Parent terms: is a pyrophosphatase activity
